# OBF5 (AT5G06960)

Organism: Arabidopsis thaliana
Source: AGRIS AtRegNet

Confirmed direct targets, PMID 25533953 (3):
CYP98A3, NAC083, VND7
